GO term: riboflavin transport
Species: Saccharomyces cerevisiae S288C
Database: Gene Ontology annotations
Description: The directed movement of riboflavin into, out of or within a cell, or between cells, by means of some agent such as a transporter or pore. Riboflavin (vitamin B2) is a water-soluble B-complex vitamin, converted in the cell to FMN and FAD, cofactors required for the function of flavoproteins.
Identifier: GO:0032218
Parent terms: is a vitamin transport; is a nitrogen compound transport
Aspect: biological process
Evidence codes: IBA biological aspect of ancestor; IGI genetic interaction

Genes annotated directly (2):
- MCH5 (riboflavin transporter): involved in, IGI with RIB7 PMID:16204239; IGI with RIB5 PMID:16204239; IGI with RIB3 PMID:16204239; IGI with RIB2 PMID:16204239; 2 more
- MCH4 (Mch4p): involved in, IBA
